Organism: Homo sapiens
Source: Harmonizome dataset DGIdb Drug Targets 2026
Set type: drug
Association: protein-drug associations by data aggregation and curation
Measurement: association by data aggregation

Genes (10):
RAPGEF3 POLH POLB USP1 ATXN2 POLK BAZ2B MAPT KDM4A GMNN

Gene set: TANSHINONE I
Link: https://dgidb.org/results?searchType=drug&searchTerms=TANSHINONE I
